Organism: Danio rerio
Source: Alliance of Genome Resources curated wild-type expression
Aspect: zebrafish anatomy

Genes expressed here (18):
- agr1 (anterior gradient 1): (Hatching:Long-pec, RNA in situ) PMID:25630240
- apoeb (apolipoprotein Eb): (Juvenile:Days 30-44, RNA in situ) PMID:10090147; (Larval:Days 21-29, RNA in situ) PMID:10090147; 2 more
- bmp2a (bone morphogenetic protein 2a): (Larval:Days 7-13, RNA in situ) PMID:15567728; (Larval:Days 14-20, RNA in situ) PMID:15567728; 1 more
- bmp2b (bone morphogenetic protein 2b): (Larval:Days 7-13, RT-PCR) PMID:15567728; (Larval:Days 7-13, RNA in situ) PMID:15567728; 1 more
- bmp4 (bone morphogenetic protein 4): (Larval:Days 7-13, RNA in situ) PMID:17948314
- chrd (chordin): (Larval:Days 7-13, RNA in situ) PMID:17948314
- col2a1a (collagen, type II, alpha 1a): (Larval:Days 7-13, RNA in situ) PMID:17948314
- gpc5a (glypican 5a): (Segmentation:20-25 somites, RNA in situ) PMID:24244720
- hoxa11a (homeobox A11a): (Larval:Days 14-20, RNA in situ) PMID:29719716
- kank4 (KN motif and ankyrin repeat domains 4): (Hatching:Long-pec, RNA in situ) PMID:27292017
- nog3 (noggin 3): (Larval:Days 7-13, RNA in situ) PMID:17948314
- pax7a (paired box 7a): (Larval:Days 14-20, immunohistochemistry) PMID:17554685
- rbp4 (retinol binding protein 4, plasma): (Larval:Days 21-29, RNA in situ) PMID:16929533
- serpinb1l1 (serpin peptidase inhibitor, clade B (ovalbumin), member 1, like 1): (Adult, RT-PCR) PMID:36772997
- serpinb1l3 (serpin peptidase inhibitor, clade B (ovalbumin), member 1, like 3): (Adult, RT-PCR) PMID:36772997
- shha (sonic hedgehog signaling molecule a): (Larval:Days 14-20, RNA in situ) PMID:9753672
- sox9a (SRY-box transcription factor 9a): (Larval:Days 14-20, RT-PCR) PMID:17948314; (Larval:Day 6, RNA in situ) PMID:17948314; 1 more
- wnt9b (wingless-type MMTV integration site family, member 9B): (Larval:Days 7-13, RT-PCR) PMID:17948314

Further genes annotated to more specific terms (4):
dlx5a, nkx3-2, adamts9, evx1

Structure: anal fin
Median fin that is located posterior to the anus.
Identifier: ZFA:0001162
Parent terms: is a median fin; part of post-vent region
Child terms with annotated genes: anal fin skeleton (9)
